Organism: Homo sapiens
Source: miEAA, NPInter mature

microRNAs (4):
hsa-miR-1915-3p, hsa-miR-4300, hsa-miR-505-3p, hsa-miR-920

microRNA set: ASB1
